Epithelial cell, Lung, Pulmonary sarcomatoid carcinoma
Homo sapiens, CellMarker 2.0

Cell Ontology: CL:0000066
Papers: An Epithelial-to-Mesenchymal Transcriptional Switch Triggers Evolution of Pulmonary Sarcomatoid Carcinoma (PSC) and Identifies Dasatinib as New Therapeutic Option. Clinical cancer research : an official journal of the American Association for 2019 (PMID 30587547)
Tissue: Lung
Condition: Pulmonary sarcomatoid carcinoma

Marker genes (3):
- CLDN4 (claudin 4): experiment (PMID 30587547)
- KRT19 (keratin 19): experiment (PMID 30587547)
- KRT7 (keratin 7): experiment (PMID 30587547)
